intracellular iron ion homeostasis
Sus scrofa, Gene Ontology annotations

A homeostatic process involved in the maintenance of a steady state level of iron ions within a cell.

Identifier: GO:0006879
Synonyms: cellular iron ion homeostasis
Parent terms: is a intracellular monoatomic cation homeostasis; is a inorganic ion homeostasis
Child terms with annotated genes: iron import into cell (3)
Aspect: biological process
Evidence codes: IBA biological aspect of ancestor; IEA electronic annotation; ISS sequence or structural similarity

Genes annotated directly (7):
- ATP6V1A (ATPase H+ transporting V1 subunit A): involved in, IEA; ISS
- BOLA2B (bolA family member 2B): involved in, IEA; IBA
- HAMP (hepcidin antimicrobial peptide): involved in, IEA; IBA
- HMOX1 (heme oxygenase 1): involved in, IEA; ISS
- IREB2 (iron responsive element binding protein 2): involved in, ISS; IBA; IEA
- MYC (MYC proto-oncogene, bHLH transcription factor): involved in, IEA; ISS
- SOD1 (superoxide dismutase 1): involved in, ISS

Genes annotated directly: involved in, IBA (5):
A0A287BBW3 A0A8D0YZP3 ACO1 CYB561A3 FRRS1

Genes annotated directly: involved in, IEA (42):
A0A286ZRK1, A0A287A5K8, A0A287AF21, A0A287B9Z5, A0A5G2QZD3, A0A8D2BP27, A0A8W4FB28, A0A8W4FM29, ATP13A2, ATP6V0A2, ATP6V0D1, ATP6V1G1, BMP2, BMP6, EGLN1, ERFE, F1RXT0, F1SJA8, F1SUK9, FBXL5, FTH1, FTHL17, FTL, FTMT, FXN,
GDF2, HEPHL1, HFE, HJV, HPX, I3LP88, LOC102162930, NCOA4, NUBP1, SLC40A1, SMAD4, SMAD5, SMAD9, TF, TFR2, TFRC, VMA12

Genes annotated directly: involved in, IBA; IEA (5):
ISCU, GLRX3, CYB561, SLC11A1, ABCB7

Further genes annotated to more specific terms (1):
SLC39A8
